Compound: UH-232
Species: Homo sapiens
Database: Probes & Drugs

Targets (9):
- CYP1A2 (cytochrome P450 family 1 subfamily A member 2): biochemical pActivity 4.5
- DRD2 (dopamine receptor D2): biochemical pActivity 7.41; cellular pActivity 7.82
- DRD3 (dopamine receptor D3): cellular pActivity 8.38
- DRD4 (dopamine receptor D4): cellular pActivity 7.32
- HTR1A (5-hydroxytryptamine receptor 1A): biochemical pActivity 6.64; cellular pActivity 6.78
- HTR5A (5-hydroxytryptamine receptor 5A): cellular pActivity 6.78
- KMT2A (lysine methyltransferase 2A): biochemical pActivity 4.4
- MEN1 (menin 1): biochemical pActivity 4.4
- TSHR (thyroid stimulating hormone receptor): biochemical pActivity 4.5
